Organism: Homo sapiens
Source: DrugCentral

Targets (6):
- CYP11B1 (cytochrome P450 family 11 subfamily B member 1): pIC50 9.3; enzyme
- CYP11B2 (cytochrome P450 family 11 subfamily B member 2): pIC50 10; enzyme
- GABRA1 (gamma-aminobutyric acid type A receptor subunit alpha1): pEC50 4.96; ion channel
- GABRA2 (gamma-aminobutyric acid type A receptor subunit alpha2): pEC50 5.46; ion channel
- GABRB2 (gamma-aminobutyric acid type A receptor subunit beta2): positive modulator; mechanism of action; pEC50 5.456; ion channel
- GABRG2 (gamma-aminobutyric acid type A receptor subunit gamma2): positive modulator; mechanism of action; pEC50 5.456; ion channel

Compound: etomidate
